Transcription factor: NAM (AT1G52880) (part 1 of 2)
Species: Arabidopsis thaliana
Database: AGRIS AtRegNet

DAP-seq targets, PMID 27203113 (4378):
AT5G03510, ABCA6, AT3G29000, AT3G50300, VPS15, CPK27, AT3G14480, NAGK, tny, ATDUF1, HGO, AT5G14980, AT5G66260, MAPKKK15, p24beta2, GAE6, AT1G62240, UMAMIT7, CHI, SOL1, AT3G55735, HFR1, AT3G52500, AT1G28660, AT3G11385,
ABCG35, AT3G15960, AT3G29410, MRH1, MYB66, AT5G54040, AT5G06940, AT4G16500, AT5G38190, PGSIP4, AT5G43535, AT2G26355, OBP4, AT5G56570, AT1G28040, SRF6, HTA11, CDL1, AT2G07170, AT2G07360, AT1G70782, NRP2, AT2G37160, HO4, AT5G49370,
AT1G49975, AT5G09460, AT2G43590, CYP706A2, UMAMIT14, AT5G47970, AT5G42905, AT1G14890, AT5G05220, AT1G27170, AT2G35615, AT1G34250, AT2G35945, SEC10, AT3G04190, NIP2, CuAO1, IAA15, AT2G18590, AT1G22060, AT1G65190, AT5G22860, NSH3, AT1G23340, TPR12,
AT3G59300, AT3G46420, AT2G03955, AT2G29995, AT4G39860, AT5G17540, YY1, MBD7, AT1G33680, AT4G31960, AT5G27690, AT1G70010, CYCP2;1, AT4G26095, SDN2, AT5G62150, UGT72B3, XIP1, EER4, AT4G00467, AT2G03240, AT4G19410, AT5G46780, AT4G33920, TT5,
ATPXG2, NEK6, AT2G23148, LBD31, NRT1.8, BIP1, AT5G60800, AT1G60590, AT5G10660, AT1G08280, AT5G54700, AT1G67530, AT4G11570, TCP14, AT1G11440, AFB2, AT5G47530, AT5G24570, CESA6, AT5G51740, AT4G14620, AT2G26450, AT3G51410, AT5G43560, WRKY33,
AT1G06148, AT3G62650, NAC074, WRKY62, AT5G41550, ARF6, AT5G09430, AT3G47610, AGC1.5, GPX2, GATL10, AT5G37340, XTH13, ASY3, AT1G58040, AT4G22240, AT5G13760, AT4G33800, AT5G61290, AT4G18380, AT5G24600, PYL7, RXW8, AT1G26916, AT2G29970,
AT4G28840, AT3G43220, PTL, MIR394a, PTB1, NAC053, AT1G24010, OLEO1, SULTR4;1, HYR1, FIS2, IAA34, CSLB03, AT5G10650, AT5G28210, AT4G11800, AT3G13010, AT5G64150, ABCG23, RPB5C, AT5G50370, TPS11, PORA, NAC3, NIP1;2,
BCAT-2, THO7, EYA, WOX2, AT2G17320, AT5G63490, AT2G30560, AT3G15760, AT2G01840, ATOEP16-2, LBD38, AT3G49200, AT5G10320, AT5G44730, MIR395d, LCR43, AT2G40990, AT1G17340, AT1G21810, AT3G25795, AT3G50690, MSL6, AT1G53560, AT4G17830, AT4G35725,
GASA1, MFP2, AT5G12900, AT2G34350, RVE2, AT1G51035, AT5G37160, AT1G21290, ftsh3, AT1G72460, RAD23A, SPHK1, HA8, AT1G31130, AT1G60110, IBH1, AT2G37100, AT3G10750, AT1G30820, AT1G32583, AT2G07704, emb1379, ROP1, AT5G52020, AT1G06760,
UBP8, APS4, AT2G24130, AT2G20050, AT2G37990, ZW9, BAM6, PSS1, AT3G58310, SWEET12, MGT5, FUT3, AT5G37220, AT5G39990, MEB1, AT1G29060, AT1G56630, AT3G56140, MYB45, AT2G41360, WIN2, AT2G22620, AT5G42050, AT3G22104, AT1G69480,
AT1G66620, AT2G36940, AT2G40640, AT4G29640, PHT1;4, AT1G29025, AT1G13130, AT2G17680, AT1G66450, GLTP1, ABCC14, AT1G52140, SCRL10, AT2G42900, AT5G47430, NOP56, AT3G55710, AT5G16280, DRNL, AT5G57887, AT3G42150, WRKY47, EMB2271, AT1G12423, AT2G37960,
ATI2, AT2G44430, AT1G66553, RR13, THA1, NSP3, CYP702A3, AT5G52850, RPT2a, AT3G58130, AT5G51260, BUD2, ADT4, AT3G15460, AT3G46720, ILL6, AT4G39420, AT5G47225, AT1G32950, AT4G25690, BON3, RHD6, SKP2A, AT2G21230, AT1G57730,
RABE1e, AT1G19320, AT1G45904, RPL, LATE, AT2G17064, PGIP1, AT1G16520, AT1G20420, AT3G15770, GUT15, AT4G16165, AT5G63070, AT2G28780, MYB3, AT4G04690, AT5G60060, B120, AT4G24265, AT4G13180, AT4G14368, AT2G33350, AT3G02340, SEC1B, AT2G38590,
AT4G12160, AT2G39518, SS2, AT1G52780, AT5G01380, EMB3143, TRM12, AT1G23810, RbcX1, AT1G66430, AT3G29800, AT3G62097, AT5G41420, MYB31, AT2G18330, AT3G56250, PAP21, AT1G59453, AT3G15909, TMO6, AT5G52150, NAC096, AT3G15330, AGY1, CRLK2,
AT1G21020, APG12B, MYB1, AT2G47690, SNG1, STP14, MIF1, AT4G12100, AT4G05470, AT3G05165, PBS2, PROPEP5, AT5G09560, CYCA2;3, TTL4, NAC010, AT5G66220, LON3, AT4G37510, SSI2, PRN, AT2G28790, AT1G68350, TCP9, AT5G24790,
ABCB14, AT1G76800, AT5G43870, AT2G16520, AT1G55690, CKL13, CWINV5, PAO2, BAG5, AT5G39880, AT5G57610, FRD3, SPPL5, AVA-P2, AT2G19410, AT1G08800, GATL3, AT4G15630, ABCC2, EDA12, SK42, NATA1, AT2G29320, AT1G57660, AT4G34450,
AT4G36610, RRA3, GAMMA-VPE, AT5G25850, AT4G18540, AT5G67340, RLP22, AT1G47770, AT3G20200, CYP78A8, FLS5, CIPK7, AGL30, AT5G50120, SDR4, AT4G01380, VSR7, AT5G02530, AT5G25440, AT2G36540, AT3G04640, AT1G23465, AT3G28270, AT3G04330, AT2G03360,
EXP3, AT3G12502, AT1G47790, AT1G52700, AT4G33945, AT2G41750, UKL5, AT4G37420, SDG29, CRK36, AT5G03380, AT5G22470, AT3G10770, CHX2, AT4G11175, UGT76C1, AT5G08310, LCR49, AT5G09463, AT5G05025, REV3, AT1G22040, GSA2, AT4G05495, YDA,
AT1G15620, emb1507, AT1G16770, CRR28, AT5G28050, C4H, PID2, AT4G24780, AT1G63835, AT2G28620, AT1G22660, KAN2, LCR16, DCP5-L, AT4G13615, AT4G26375, AT5G28285, RHB1A, CER1, AT1G56520, AT1G80500, CDF1, AT2G42450, ABCG13, NPR1,
ST2B, CYP96A15, AT2G46170, LCR54, AT1G30750, AT2G31370, AT3G21320, PIP2;5, RPP5, AT1G64270, ZYP1b, AT1G29160, AT3G44220, AT2G34740, AT1G68440, ATG8G, AT1G49740, AT5G59770, AT5G54585, AT1G25390, RLP20, AT3G47840, CNGC15, AT4G08871, DAF1,
AT3G47530, AT1G14340, TBL38, ZFHD1, AT1G51790, AT5G61570, CBF2, ABCI16, AT5G11900, AT4G38870, RGLG1, BRL2, AGP27, AT5G54300, AT3G58877, ERMO2, AT2G37830, AT5G38680, OVA4, HB18, AT4G01130, AT1G06420, TDT, HISN6B, COPT3,
AT5G49140, GASA5, ENODL1, AT3G54780, SPPA, AT5G35570, CCR1, NS1, AT5G65300, AT5G26130, TRM22, AT3G46990, AT2G27310, AT4G37380, AT3G56270, AT4G20080, AT5G41890, AT5G11620, AT4G17080, AT1G07850, CaS, AT5G19870, AT1G23560, ATM, RALFL19,
AT3G09990, emb1967, NAC052, AT5G49690, TRE1, AT5G56061, AT2G33255, AT1G23640, AT3G54790, AT3G04650, AT1G56380, AP3, AT4G05540, AT1G30340, PGR5, UMAMIT13, AT1G77770, AT5G37360, HB23, AT3G48550, AT1G27285, AT1G61688, LHT1, AT3G23750, AT5G19250,
AT2G34590, PAP7, AT3G24820, AT3G44950, AT4G01000, GLT1, BCS1, AT1G01830, RAP2.6, STY46, AT4G35680, ABCG25, AT1G55770, AT1G30930, RPP13, CAD5, AT4G25090, AT5G60710, DAA1, AT4G34960, FTSH8, SOS2, CRK40, STN8, AT2G01990,
AT5G37010, TPPC, AT2G34000, AT3G01190, AT4G11910, AT3G06130, AT1G68552, SPS1F, AT1G35560, AT5G18005, AT5G51470, PUP1, HDG4, AT5G55220, AT3G26610, AT3G51090, ECHIA, AT3G50420, GAE5, AT1G09230, AT2G47330, AT4G25660, AT5G67411, RBE, AT1G73490,
AT2G22890, PDAT, AT3G60750, LBD9, AT3G06778, ROT4, GUS3, MIR164a, ABCG42, AT3G50270, AT2G34890, OPT7, AT5G16500, AT3G53930, BAT5, AT4G10720, AT2G37670, ALY3, AT3G46710, AT2G33890, SAG21, AT4G24805, NCED9, AT1G71070, HB-12,
AT1G43883, HA9, AT2G41160, AT2G45530, ATTPPA, AT4G27020, CLV3, NTMC2T6.2, AT5G63130, AT5G27495, YLS2, AT4G09100, AT1G13608, AT2G27720, MYB112, AT4G00200, AT5G09461, AT2G40420, AT3G16510, AT5G07170, AT5G18600, SCAMP4, AT3G24240, PYD1, AT4G23500,
AT4G25600, AT2G22760, AT3G13404, AT1G15560, NIH, AT2G28480, CYP77A6, HTA7, AT5G47020, AT1G65920, AT5G23870, NAC101, SCE1, PMEI1, AT3G01311, AT3G59580, AS2, CLE44, BOA, AT3G55430, AT5G14840, EXL2, PBCP, MIR399c, AT1G43680,
AT2G25650, AT2G24692, AT3G44090, AT5G50915, AT4G17470, GrxC5, AT4G05265, AT1G21150, DAYSLEEPER, GIP1, ZFN2, AT5G66600, RUP1, AT5MAT, AT3G14820, WRKY20, AT1G05280, DIS2, AT1G62301, AT5G02280, AT5G53920, AT2G23321, AT3G06530, EDA5, AT3G12130,
ERF3, AAE1, AT1G24130, AT3G59000, AT4G08695, GP ALPHA 1, AT4G33960, AT4G21213, AGG3, SHB1, AT5G43450, AT2G43500, HVA22G, AT3G08990, AT2G16210, IDL2, AT1G33220, AT1G65760, AT3G45790, AT5G38310, IVD, AT1G52130, AT5G16920, AT3G16900, AT1G68920,
bZIP5, SWEET11, AT3G21050, AT4G08540, AT2G27060, AT4G11385, AT3G05510, AT1G66900, AT1G77145, ABC4, AT4G15955, AT5G44690, CCD8, CYP71B38, AT5G44375, NOI, ABR1, CIPK15, AT4G23050, AT1G06980, ABCG30, PHL1, AT3G28590, AT1G25530, AT1G15772,
AT5G47590, AT5G60190, ERF15, XTR6, AT1G12010, AT2G22807, CDEF1, AT1G34160, KNAT4, SHT, AT5G59390, PUP14, SPPL2, SWN, NSI, GLR2.9, IDH-V, TCTP, AT1G14550, ACS7, AT3G47010, AT2G39850, CYP81D4, AT2G32140, NRT1.7,
AK3, AT2G28660, AT5G55970, AT1G76580, NUDT24, AT4G30490, AT5G59360, BBX15, AT1G14950, AT5G66330, AT5G59240, HMT2, CYP710A1, AT3G60965, AGK2, ERF2, AT2G41170, KCS2, PUB8, GATA27, ZPR4, AT3G04180, AT5G15570, EDA24, AT1G68470,
ACS2, AT2G28060, AT1G09575, AT4G01740, INT2, AT4G01930, AT1G53039, AT2G26240, AT3G01202, AT1G09390, AT5G47790, AT5G45120, AT1G07040, ORG1, CPK25, AT1G33670, AT4G15242, FBD1, AT4G08867, AT5G16110, DWF4, RAP, PHT1;6, AT5G45790, MS5,
CYP705A15, CRF9, AT1G75180, NRT1.5, AT2G25210, UBC36, AT4G36000, AT5G64550, AT1G72100, SEN1, AT2G21440, AT3G05130, AT1G76010, PAB3, ChiC, CLPC1, WRKY65, AT4G21260, AT1G29600, AT1G23910, NIT4, RTFL15, AT1G36925, CIPK17, AT4G36700,
AT4G39690, MIR824, BGAL4, AT4G19140, A/N-InvB, AT1G55030, CYP71B9, AT4G06700, SDP1, TBL16, CDKB2;1, AT1G50210, AT2G22150, AT5G61370, CSLD2, AT2G33160, AT5G28170, UMAMIT24, MES8, AT4G37850, AT3G19200, UPB1, AT1G12050, FBS3, AGP20,
AT5G21110, AT2G06190, AT5G42570, AT1G66130, AGF1, AT1G61440, PLAT2, GH3.9, AT3G30778, PAP28, AT5G46490, AT3G44940, HK3, SLAH1, cdc2cAt, AT3G49350, ACC1, PEX11B, AT3G03280, AT5G58412, AT2G05500, AT1G25550, AAE16, AT2G28507, AT5G56369,
AT1G48870, TPPG, MIR159b, RGXT3, LBD27, AT1G64260, RNR1, AT5G11470, AT1G61400, SCRL23, NAC012, AT1G76880, AAE17, CRK13, AT2G28490, SDR3, AT1G22870, AT4G26470, AT3G45530, AT1G45063, AT1G64890, AT5G24650, TCP15, CYP71A13, MIR166e,
AT4G29650, AT1G04280, AT2G34315, AT4G25386, AT3G08030, INO, AT4G09450, CYP78A9, AT3G49725, AT5G13200, AT1G08125, AT4G31520, AT5G61350, AT4G38225, LAC10, AT1G55045, BSK6, SYP131, EMB1241, AT3G19900, AT3G52260, AT5G16120, F8H, AT3G52980, WRKY31,
AT1G31430, ABS2, AT3G17340, AT5G16360, AT2G28400, AT2G45850, MPK19, SIP1, RIC5, AT4G10470, AT1G25400, ETR1, ATHSRP54A, AT1G20430, AT1G62095, mtLPD1, AT3G50150, AT1G55100, CNGC7, FNR1, AT2G47890, AT1G61960, NUDX13, AT1G13410, AT1G22440,
AT1G73760, AT3G45570, AT1G58150, AT3G08762, BCB, TT16, PMR5, ORG4, AT4G11730, AT4G01110, AIL7, AT2G40230, HMG1, FMO GS-OX4, AT4G31240, AT1G69570, CLO4, AT2G35612, AT3G60110, AT5G27930, AT1G78520, CYP81D5, AT5G40155, AT2G43960, AGL104,
AT4G30670, AT1G14130, AT4G32350, PFN2, AT3G20160, BRC1, AT1G19540, AT2G42300, AT2G31210, AT1G27050, AT4G00530, MAPKKK7, AT1G28610, AT4G39900, AT1G52490, AT1G16180, DUF 10, DML1, MIZ1, STOMAGEN, AT1G01305, AT5G57700, AT2G43880, AT2G37600, CAX9,
AT2G35260, AGL91, AT4G16830, SYP21, AT5G64250, AT3G51360, AT5G60670, AT1G64380, AT3G03500, CYP97A3, NRT1.1, AT2G15830, ADK1, AT2G40620, ARI10, AT3G11590, PLP4, CYP71B27, UGT76C2, RIN1, AT5G32072, AT4G26820, AT2G44210, AT2G28085, PIP3,
AT5G04690, AT5G41730, LTP, LCR40, AT1G48280, AT5G11242, AT1G63350, MIR852, FRO5, AT5G48640, DAR4, SPL14, AT2G42520, SKP2B, UTR1, AT2G48000, SEOR1, AT1G48090, PKT3, CLC-C, AT1G62660, AT5G57340, A7, TAS1B, AT5G10410,
WAVE2, AT1G74680, AT5G14850, AT1G69730, KLCR1, AT2G04290, AT1G16025, SUS3, RWA1, LBD22, RLP40, AT3G50010, BLH2, ESP, AT2G38570, AT5G10620, D6PK, MGT3, GAS41, IPK2BETA, AT1G72480, AT1G54460, ERD3, DRP4D, RBP1,
AT1G14730, UMAMIT12, AT3G27800, AT3G57160, AT1G14600, AT2G25450, AT5G44500, AVA-P1, AT1G29320, AT2G12475, AAE7, AT1G70380, GATL7, RPS15AD, AT5G57170, AT3G19055, AT2G38410, SIGE, AT2G03970, LGO, AT1G61610, RGL1, AT1G20520, SUP, AT3G58770,
EPR1, AT5G35450, ACA.l, TIFY10B, TT1, AT4G09647, TPPJ, HINT 2, PIP5K9, CEN2, AT2G18720, AT1G56690, OBE1, AT2G07687, AT1G20740, AT5G49390, AT2G44340, AT1G26930, AT4G29560, AT3G45220, AT1G53163, AT5G39535, AT5G66985, AT3G25805, AT4G29310,
AT1G28280, PRA1.A2, AT5G37445, GOA, AT1G01570, BPEp, AT1G26410, AT3G46340, AT5G48140, AT5G31804, AT2G35880, AT5G41190, AT5G22270, AME3, CYP86C2, AT2G43220, AT1G04040, AT1G51000, AT4G19112, APS2, AT3G12320, PEL3, GDPD3, AT4G23580, NDA2,
CBSX3, LSH10, AT1G57650, AT1G43910, PSAH-1, AT5G08270, ROPGEF4, AT5G38910, AT1G02260, GIS, BUB3.2, AT5G13830, ABCG6, AT1G23030, VIT1, AT2G45023, UMAMIT30, AT2G39650, LBD29, AT3G05545, AT4G19460, QWRF4, AT1G10410, AT2G41480, AT3G58020,
AT4G14743, CEF, NPSN12, AT2G03250, AT1G27930, AT1G23149, SAUR19, OFP10, AT1G55760, CIPK19, AT1G20310, AT3G09850, AT4G33830, NHL1, AT1G49500, AT3G54150, APA1, VEP1, AT1G12960, AT1G62870, AT4G00300, AT1G64065, AT1G57810, AT5G37540, AT3G47190,
FMO GS-OX3, CRK, AT2G31050, AGP3, AT5G13475, ERF1, ROPGEF9, AT5G03140, AT1G11170, AOX1B, AT5G46080, AT3G19274, AT3G59765, AAE5, AT4G28030, PRORP2, AT1G31540, AT5G38810, AT3G20990, scpl35, AT3G50764, AT2G41780, SEC, AT1G21220, NF-YB12,
AT3G16840, AT4G21780, AT3G30740, AT2G05510, AT5G23750, NLP7, AT1G63950, HMA4, LBD1, AT4G28100, AT2G40711, FYPP1, UMAMIT23, AT2G14860, AT5G06490, AT1G70209, AT4G23915, AT2G32050, ORP3B, AT5G54130, PTAC14, AT1G71480, AT1G34545, AT2G03850, APK2A,
AT5G40790, AT1G04680, AT3G05460, AT4G33980, XYP1, AT1G26390, AT1G70000, CCoAOMT1, TRM25, AT4G01985, AT4G10507, PDIL5-1, SYTD, HEMA2, AT4G38350, AT1G28190, JAZ1, GR-RBP1, AT1G47495, AT2G43235, ARI12, MKK3, GER3, RLP19, PDS1,
AT1G72510, G18F, AT5G01880, GALK, CIPK8, ARO3, AT3G20240, UGP1, GA2OX8, SPL12, AT4G20100, SWEET2, PARVUS, emb2735, AT5G22850, AT1G04230, AT2G30660, AT3G61930, AT5G55560, AT3G61715, NAC080, BAP1, ABCA8, AT3G12050, AT4G27595,
BGAL3, AT4G02870, SYP73, SCRL12, AT1G67920, IP5PII, PK3, AT3G19540, AT4G37810, GGP3, ARI13, MIR156h, AT2G45220, KEU, MUM2, AT4G25370, AT3G10015, AT1G19200, AT5G28237, AT5G53420, AT4G29103, CRK38, PP2-B1, SEU, CSLB04,
AT5G55420, GulLO2, PRA1.C, AT2G40680, AT2G28770, AT1G50603, MIOX1, DPA4, LCR5, AT1G15670, BRL3, AT1G20120, AT2G45620, PRA8, PPDK, AT1G23040, AT1G56300, CYP76C6, AT2G04520, CP1, AT5G48320, AT4G37440, BBX12, AT4G16720, AT2G38995,
AT5G65990, MEE26, AT3G20870, HHP1, AT1G68360, HVA22H, AT5G18310, AT1G26250, RCI2A, AT5G65920, RD26, AT3G57540, Erv1, AT3G13670, AT3G20300, IAGLU, AT5G65440, AT1G15890, AT1G34042, ERD5, RHA3B, AT3G22910, AT1G03050, AT5G24740, AT5G38314,
VTE5, AT5G22791, AT1G32740, FAB1B, PHO1, AT1G26558, DIN10, AT5G57840, UGT88A1, AT2G34170, AT2G36430, AT3G60318, GLR2.5, AT1G30540, DIM1A, GSTZ1, AT5G10580, AT1G70200, AT4G19420, AT1G34575, AT1G73875, CKI1, AT1G33020, AT3G61560, MIF3,
AT3G56230, ATCHX13, AT1G60890, AT5G36160, AT1G46554, AT4G03290, AT1G21350, SUS4, AT4G18920, AT1G50020, IAA32, GH9B18, SEH1H, LBD15, BPM1, OZS1, GSR2, UGT73B4, RPS10B, GRP19, AT2G06940, AT1G23201, AT3G52920, AT4G35589, RAB8C,
M17, AT1G02810, AT5G23930, AT1G61200, AT4G14480, AT5G54870, AT5G61120, UKL3, AT3G57310, CYP83B1, AT5G01542, CHAT, PRK5, AT1G03670, CAT9, FUM2, AT5G25430, AT4G22545, AT4G10060, AT3G05160, AT3G54100, AT3G14710, AT2G33000, AT4G32765, AT2G39390,
AT3G56060, AT4G13500, QWRF3, AT4G15740, FKF1, AT2G40250, CIPK13, CYCB3;1, WSD1, AT4G12423, AT1G70080, AT2G42910, SKIP1, AT2G25605, PTAC16, AT1G31850, AT1G73600, AT3G15534, AT5G64735, AT1G65130, MYB122, AT4G08035, AT3G03290, AT3G28330, AT2G24020,
PYK10, AT2G34240, MEE13, AT2G04590, AT5G52760, TET9, AT3G59910, AT5G08600, AT3G09570, AT2G07806, AT1G11655, GPAT5, AT2G29370, WAKL3, AT2G05060, AT3G55930, AT5G01170, EMB3011, AT5G01740, KCS10, AT5G54148, AT1G18700, AT1G72590, AT3G53490, AT2G22930,
EXL4, NAC1, HB21, AT1G21973, AT5G44710, CPT, AT1G15450, AHL22, AT4G17420, AT2G22420, AT4G08360, AT4G27875, AT1G14460, AT1G66760, EXPA15, WRKY69, IREG2, PSKR1, AL2, AT5G45630, 4CL5, ASA1, EXPB2, AT5G38393, AT4G32480,
CSK, RNS1, AT1G03640, AT5G48790, HEMD, GATA9, AKN2, AT3G12981, AT5G61890, AT3G15357, CRK41, CLV1, AT5G45095, AT3G52240, SRF1, GGT2, AT3G15280, SUC1, NAC6, CGLD27, NAC095, AT4G24530, AT5G59460, AT3G10300, AT2G42490,
MYB105, AT3G16432, AT2G23755, RCD1, AT4G15610, NPC4, A/N-InvC, CYP711A1, AT4G14650, ANNAT1, AT1G69630, EXPA8, AT1G66110, NRT2.6, AT1G08610, RUP2, FT, AT1G26773, MSL3, AT5G38870, AT1G60783, AT1G09010, AT3G28780, AT1G54290, AZI1,
PIN1, AT5G05330, HUB2, AT1G62890, AT2G19400, AT2G26720, RALFL34, AT3G58250, AT3G49400, PHO1;H1, PHV, AT1G28695, AT5G38790, AT3G46350, AT4G18930, AT1G69460, RGLG2, AT2G23910, NAC058, AT3G02910, AT3G01410, AT3G43750, AT3G24460, AT1G50050, RPL18,
AT5G59790, AT2G16710, AT3G16850, UXS3, AT1G30180, ERD1, AT1G30710, AT1G02570, AT1G75590, AT4G14135, TGG2, MYB84, EIF2, AT5G51055, AT5G05050, AT2G15240, NF-YB6, PEX11E, AT2G44860, AT4G21620, AT4G25770, AT1G12510, AT2G43110, AT2G03350, GLYI4,
MYB100, XTH24, AT3G27860, AT1G06925, AT1G08890, PnsB5, CYP702A4P, BGLU28, AT3G54390, AT5G56390, AT4G16745, AT1G64340, AT4G36052, AT1G15385, EXO70H3, AT3G16565, AT1G48650, MES1, AT4G27790, ACS8, AT4G23540, scpl36, ANNAT4, AT3G61290, AT2G29070,
TCP4, RKL1, Rap2.6L, PAP1, FAD2, AT3G22937, AT4G34950, AT1G01453, IAA9, PAP29, AT5G24879, AT3G46382, LCR61, EDA18, RRS1, AT2G22720, AT3G27095, AT5G44005, GLR2.3, SCRL25, GAMT1, AT2G01010, AT1G62550, AT2G44065, MP,
AT2G34360, ERS2, HB27, iqd15, DES-1-LIKE, AT2G03960, G3Pp1, CKX5, AT4G29100, AT5G25490, GRP14, AT3G62820, PHT3;2, AT5G38710, AT3G54823, ABCB1, AT1G22960, NRT2:1, AT2G37435, AZG2, AT5G14450, AT5G20950, GDU5, ATS1, AT5G54860,
AT3G26612, AT3G61185, AT5G11140, AT5G12420, MYB2, AT1G13970, AT1G72800, AT3G28923, LEA4-5, AT2G47150, AT3G60670, AT3G12540, BHLH101, AT2G46810, PPCK1, GT72B1, AT3G14855, AGL67, AT4G13040, AT3G04150, AT3G44630, CLPP5, AT1G20240, AT4G19450, AT5G11130,
AT1G29080, AT4G20330, AT3G48180, AT1G55240, AGP41, AT4G00940, KCS1, HB-7, ARO4, ABO3, CAX7, AT2G44020, AT5G62510, AT1G30282, AT5G14020, UGT74E2, AT5G06660, AT1G19660, AT4G33625, ETR2, AT5G16740, AT5G04680, AT5G18420, DGR1, CRF10,
AT4G09300, BGAL14, CYP71B3, AT3G11580, YUC6, AT5G09462, AT2G32415, GPAT2, AT2G27630, AT3G63290, GR-RBP2, AT5G04045, AT3G50280, AT1G59722, AT3G61035, TRM19, cICDH, AT5G61670, AAP6, AT4G01230, AT5G07850, AT1G72060, SmD3, AT4G17975, GLR2.7,
MYBL2, AT1G60130, AT5G18920, AT5G54000, NAC065, AT1G46336, AT1G72290, RAP2.4, AT4G27190, AT3G10460, AT5G60090, XTH7, BGAL16, ZFN3, PAA2, MMT, AT5G17590, AT5G35610, AT4G15710, HAL3A, YLS5, AT1G72790, AT2G17490, MTPB1, FH4,
AT5G19165, AT3G29820, APP1, KAN3, RGF3, FBW2, AT3G25570, MEE62, AT4G09630, AT2G27770, RTFL10, AT1G51860, TIM17-1, AT3G45070, AT3G47330, AT2G32280, ZIP3, AT1G20460, KUP3, FRA3, WDL1, AAE12, AT1G21000, AT3G26920, PEX12,
MIR822, AT2G37370, AT3G59120, AT2G20740, CVL1, AT3G26890, ROPGEF13, AT2G46780, MEE48, NAS2, AGT, MIR390b, AT1G60460, AT5G55893, AT3G47940, BEH1, AT3G19530, AT2G27090, AT5G38350, AT4G15270, AGAL2, LCR6, BIG, NAC084, ADS2,
AT1G31780, AT5G05070, AT2G24255, AT1G69990, AT1G43030, DJ1F, AT3G23970, AT1G33612, AT1G70640, AT5G64230, APO1, AT4G22770, AT5G35760, AT3G57030, CEL5, AT3G11165, AT3G55410, AT5G52450, YUC8, AT1G66710, AT1G05660, AGO5, AT3G55690, AT1G52640, AT3G26782,
AT1G72200, RING, AT5G46000, HXK1, AT4G36530, AT3G16180, AT5G09300, CHR4, AT3G51980, AT1G10340, AT1G42470, AT1G55880, AT1G62250, AT5G50890, NAD-ME2, ZAT6, AT5G54865, EDA2, GAUT14, AT3G58410, GA20OX3, AT3G44765, AT2G28625, AT1G04360, EXPB3,
AT4G14622, FH3, AT1G61667, CYP86A8, AT5G66010, AT3G07250, AT4G25400, AT1G11500, AT4G22217, 5PTase12, SUB1, AT1G62520, AT2G25780, ML5, NIA1, IMS2, AT3G62730, PLT2, AT4G11950, EMB2656, LOG1, SQE3, AT4G26280, AT2G29930, OFP17,
AT3G48240, NHX4, AT1G67700, PUM19, TMN6, AT1G63750, AT1G49310, AT1G15010, AT2G26800, AT1G30250, AT2G12770, AT2G31990, AT4G12950, AT1G22610, AT5G20030, GIL1, AT5G07740, ATS3, AT1G35630, AT2G27930, AT1G17130, AT3G10585, ABCG1, CYP90D1, AT1G70820,
AT5G48800, AT2G42350, AT5G54820, AT3G58450, UBQ10, PMEI5, ABCG8, GLN1.3, AT1G58010, AT3G54120, AT5G40960, AT2G27950, PRL, AT3G01870, AT2G19910, AT1G08270, AT1G75600, AT4G01023, SAP7, AT5G05795, APG9, AT5G66950, BGLU41, ICK1, AT2G24165,
CYCP1;1, PUM18, AT5G02220, FTIP1, AT3G29630, AT3G10815, RFL1, RR22, AT3G09950, AT5G01780, AT5G66080, NRS/ER, FANCM, AT4G28800, AT4G16810, NAC041, AT3G60910, AT5G02090, ATPMEPCRD, AT2G14460, AT3G63210, FEZ, AT2G27420, AT3G58820, AT1G32415,
BRG1, AT2G39590, AT4G28070, AT4G18501, AT1G48080, CID7, AT3G04545, WOX10, HSBP, AT5G46105, AT2G32630, AT1G50450, AT1G68620, AT2G46520, AT5G04250, AT1G78820, TTL1, AT5G44260, AT5G10630, ATG8H, MPL1, FRB1, AT5G62900, AT5G12270, PAA1,
AT2G04050, AT3G32340, AT5G62460, AT3G30520, TK1b, AT1G67340, SDP6, AT5G53451, AT1G26400, AT5G44530, AT5G05320, AT4G10080, NHL25, NGA1, ZIFL1, AT4G31350, AT5G52550, scpl44, bZIP68, AT5G11070, AT5G48175, GALS1, AT5G07800, AT5G53205, AT4G01670,
AT1G12663, SCRL24, AT5G42510, AT4G33080, SYP124, p24delta5, GALS2, RSH3, AT2G36030, AT1G11850, BRS1, AT2G37750, AT4G22592, MET18, AT3G15480, AT2G36200, AT5G53680, WNK2, AT5G19860, AT1G79470, AT4G28890, SOT12, RGA1, SDH2-1, AT1G21580,
AT1G35420, AT3G20270, RAB7B, AT5G42940, CYP79F1, AT1G21630, FLS3, AT2G28671, AT2G14290, AT3G45252, BG3, AT5G06520, OVA1, RFC1, AT3G28510, TGA10, AT1G80960, AT4G31320, AT1G68820, AT5G01850, AT1G09176, AT5G22760, AT4G32340, AT5G12410, LOI1,
AT4G31985, CYP71B33, NRT1:2, ATPC1, AT5G07090, DAZ2, CYP82C3, CLPS5, AT3G49270, XXT4, AT4G14280, AT2G23860, AT5G52355, AT1G31090, HIPP25, DMT2, GATA23, G6PD5, AT3G51450, BSK4, NHX8, NRPB6B, AT4G34560, MGL, APC6,
AT4G22280, PDLP1, RDUF1, AT3G46050, MYB65, CYP707A1, AT5G42730, AT4G36770, ARA7, AT4G34930, AT5G67550, CCL, CYP89A2, AT1G51440, ASML2, AT1G72340, AT3G17900, AGL23, AT3G21210, ATOBGM, AT5G52620, MVD1, PPK1, AT1G17940, AT4G01575
